# MYOD1 (myogenic differentiation 1) (part 4 of 9)

Organism: Homo sapiens
Source: GTRD 20.06
Method: at least one ChIP-seq meta-cluster of the factor in the promoter, -1000 to +100 bp from the transcription start site

Bound genes, continued:
ENSG00000242198, ENSG00000242206, ENSG00000242242, ENSG00000242337, ENSG00000242440, ENSG00000242444, ENSG00000242552, ENSG00000242686, ENSG00000242759, ENSG00000242771, ENSG00000242915, ENSG00000242953, ENSG00000243024, ENSG00000243167, ENSG00000243243, ENSG00000243300, ENSG00000243302, ENSG00000243385, ENSG00000243479, ENSG00000243491, ENSG00000243501, ENSG00000243538, ENSG00000243686, ENSG00000243694, ENSG00000243696,
ENSG00000243766, ENSG00000243864, ENSG00000243974, ENSG00000243993, ENSG00000244036, ENSG00000244061, ENSG00000244153, ENSG00000244159, ENSG00000244193, ENSG00000244255, ENSG00000244265, ENSG00000244286, ENSG00000244300, ENSG00000244301, ENSG00000244490, ENSG00000244513, ENSG00000244541, ENSG00000244560, ENSG00000244573, ENSG00000244619, ENSG00000244627, ENSG00000244649, ENSG00000244717, ENSG00000244879, ENSG00000245059,
ENSG00000245112, ENSG00000245156, ENSG00000245281, ENSG00000245322, ENSG00000245330, ENSG00000245468, ENSG00000245526, ENSG00000245552, ENSG00000245694, ENSG00000245750, ENSG00000245768, ENSG00000245904, ENSG00000245910, ENSG00000245958, ENSG00000246095, ENSG00000246100, ENSG00000246250, ENSG00000246263, ENSG00000246323, ENSG00000246334, ENSG00000246448, ENSG00000246451, ENSG00000246560, ENSG00000246575, ENSG00000246596,
ENSG00000246627, ENSG00000246877, ENSG00000246889, ENSG00000246898, ENSG00000246982, ENSG00000247199, ENSG00000247228, ENSG00000247317, ENSG00000247324, ENSG00000247699, ENSG00000247735, ENSG00000247872, ENSG00000248050, ENSG00000248092, ENSG00000248101, ENSG00000248121, ENSG00000248138, ENSG00000248161, ENSG00000248184, ENSG00000248208, ENSG00000248227, ENSG00000248235, ENSG00000248275, ENSG00000248278, ENSG00000248283,
ENSG00000248293, ENSG00000248295, ENSG00000248334, ENSG00000248423, ENSG00000248444, ENSG00000248458, ENSG00000248503, ENSG00000248528, ENSG00000248564, ENSG00000248578, ENSG00000248585, ENSG00000248587, ENSG00000248590, ENSG00000248626, ENSG00000248640, ENSG00000248693, ENSG00000248705, ENSG00000248727, ENSG00000248767, ENSG00000248807, ENSG00000248821, ENSG00000248830, ENSG00000248846, ENSG00000248861, ENSG00000248903,
ENSG00000248925, ENSG00000248949, ENSG00000248993, ENSG00000248996, ENSG00000249055, ENSG00000249069, ENSG00000249085, ENSG00000249096, ENSG00000249112, ENSG00000249141, ENSG00000249209, ENSG00000249237, ENSG00000249240, ENSG00000249245, ENSG00000249249, ENSG00000249278, ENSG00000249290, ENSG00000249293, ENSG00000249302, ENSG00000249307, ENSG00000249312, ENSG00000249319, ENSG00000249330, ENSG00000249334, ENSG00000249352,
ENSG00000249360, ENSG00000249421, ENSG00000249427, ENSG00000249489, ENSG00000249494, ENSG00000249514, ENSG00000249519, ENSG00000249572, ENSG00000249577, ENSG00000249599, ENSG00000249650, ENSG00000249673, ENSG00000249679, ENSG00000249738, ENSG00000249740, ENSG00000249743, ENSG00000249773, ENSG00000249780, ENSG00000249786, ENSG00000249829, ENSG00000249846, ENSG00000249852, ENSG00000249881, ENSG00000249898, ENSG00000249930,
ENSG00000249967, ENSG00000249973, ENSG00000250039, ENSG00000250061, ENSG00000250071, ENSG00000250105, ENSG00000250106, ENSG00000250145, ENSG00000250159, ENSG00000250222, ENSG00000250244, ENSG00000250264, ENSG00000250282, ENSG00000250290, ENSG00000250299, ENSG00000250309, ENSG00000250322, ENSG00000250339, ENSG00000250343, ENSG00000250344, ENSG00000250362, ENSG00000250385, ENSG00000250400, ENSG00000250432, ENSG00000250458,
ENSG00000250482, ENSG00000250519, ENSG00000250600, ENSG00000250622, ENSG00000250629, ENSG00000250634, ENSG00000250636, ENSG00000250644, ENSG00000250651, ENSG00000250654, ENSG00000250666, ENSG00000250684, ENSG00000250692, ENSG00000250705, ENSG00000250711, ENSG00000250727, ENSG00000250753, ENSG00000250762, ENSG00000250770, ENSG00000250860, ENSG00000250890, ENSG00000250900, ENSG00000250914, ENSG00000250933, ENSG00000250938,
ENSG00000250956, ENSG00000250961, ENSG00000250966, ENSG00000250979, ENSG00000250999, ENSG00000251001, ENSG00000251003, ENSG00000251011, ENSG00000251012, ENSG00000251015, ENSG00000251038, ENSG00000251050, ENSG00000251078, ENSG00000251079, ENSG00000251099, ENSG00000251107, ENSG00000251131, ENSG00000251151, ENSG00000251161, ENSG00000251186, ENSG00000251209, ENSG00000251261, ENSG00000251276, ENSG00000251298, ENSG00000251301,
ENSG00000251309, ENSG00000251322, ENSG00000251356, ENSG00000251357, ENSG00000251391, ENSG00000251396, ENSG00000251405, ENSG00000251439, ENSG00000251445, ENSG00000251450, ENSG00000251461, ENSG00000251508, ENSG00000251516, ENSG00000251521, ENSG00000251523, ENSG00000251535, ENSG00000251537, ENSG00000251539, ENSG00000251553, ENSG00000251569, ENSG00000251583, ENSG00000251604, ENSG00000251635, ENSG00000251638, ENSG00000251675,
ENSG00000251680, ENSG00000251682, ENSG00000251775, ENSG00000251802, ENSG00000251999, ENSG00000252139, ENSG00000252200, ENSG00000252211, ENSG00000252284, ENSG00000252410, ENSG00000252461, ENSG00000252473, ENSG00000252850, ENSG00000253086, ENSG00000253105, ENSG00000253111, ENSG00000253125, ENSG00000253126, ENSG00000253133, ENSG00000253172, ENSG00000253180, ENSG00000253181, ENSG00000253182, ENSG00000253225, ENSG00000253227,
ENSG00000253242, ENSG00000253257, ENSG00000253266, ENSG00000253271, ENSG00000253290, ENSG00000253320, ENSG00000253329, ENSG00000253330, ENSG00000253379, ENSG00000253382, ENSG00000253390, ENSG00000253395, ENSG00000253410, ENSG00000253422, ENSG00000253438, ENSG00000253445, ENSG00000253465, ENSG00000253477, ENSG00000253528, ENSG00000253535, ENSG00000253543, ENSG00000253549, ENSG00000253552, ENSG00000253553, ENSG00000253563,
ENSG00000253582, ENSG00000253603, ENSG00000253605, ENSG00000253618, ENSG00000253623, ENSG00000253630, ENSG00000253633, ENSG00000253653, ENSG00000253669, ENSG00000253688, ENSG00000253695, ENSG00000253702, ENSG00000253720, ENSG00000253723, ENSG00000253771, ENSG00000253798, ENSG00000253832, ENSG00000253840, ENSG00000253841, ENSG00000253852, ENSG00000253865, ENSG00000253882, ENSG00000253884, ENSG00000253889, ENSG00000253897,
ENSG00000253912, ENSG00000253915, ENSG00000253917, ENSG00000253919, ENSG00000253929, ENSG00000253945, ENSG00000253981, ENSG00000254010, ENSG00000254027, ENSG00000254037, ENSG00000254104, ENSG00000254114, ENSG00000254150, ENSG00000254170, ENSG00000254182, ENSG00000254192, ENSG00000254197, ENSG00000254223, ENSG00000254255, ENSG00000254262, ENSG00000254271, ENSG00000254274, ENSG00000254275, ENSG00000254286, ENSG00000254308,
ENSG00000254314, ENSG00000254333, ENSG00000254363, ENSG00000254388, ENSG00000254450, ENSG00000254453, ENSG00000254479, ENSG00000254481, ENSG00000254483, ENSG00000254537, ENSG00000254552, ENSG00000254553, ENSG00000254554, ENSG00000254572, ENSG00000254607, ENSG00000254610, ENSG00000254618, ENSG00000254635, ENSG00000254673, ENSG00000254678, ENSG00000254692, ENSG00000254699, ENSG00000254702, ENSG00000254706, ENSG00000254719,
ENSG00000254722, ENSG00000254732, ENSG00000254762, ENSG00000254765, ENSG00000254779, ENSG00000254780, ENSG00000254791, ENSG00000254811, ENSG00000254842, ENSG00000254854, ENSG00000254860, ENSG00000254879, ENSG00000254884, ENSG00000254887, ENSG00000254893, ENSG00000254906, ENSG00000254929, ENSG00000254943, ENSG00000254966, ENSG00000254976, ENSG00000254979, ENSG00000255033, ENSG00000255045, ENSG00000255050, ENSG00000255054,
ENSG00000255073, ENSG00000255104, ENSG00000255105, ENSG00000255121, ENSG00000255136, ENSG00000255139, ENSG00000255145, ENSG00000255147, ENSG00000255149, ENSG00000255159, ENSG00000255166, ENSG00000255182, ENSG00000255198, ENSG00000255230, ENSG00000255234, ENSG00000255236, ENSG00000255254, ENSG00000255270, ENSG00000255292, ENSG00000255318, ENSG00000255327, ENSG00000255330, ENSG00000255339, ENSG00000255377, ENSG00000255427,
ENSG00000255432, ENSG00000255439, ENSG00000255443, ENSG00000255465, ENSG00000255471, ENSG00000255507, ENSG00000255508, ENSG00000255513, ENSG00000255517, ENSG00000255556, ENSG00000255568, ENSG00000255606, ENSG00000255641, ENSG00000255642, ENSG00000255663, ENSG00000255704, ENSG00000255760, ENSG00000255790, ENSG00000255819, ENSG00000255835, ENSG00000255864, ENSG00000255866, ENSG00000255872, ENSG00000255909, ENSG00000255921,
ENSG00000255933, ENSG00000255949, ENSG00000255965, ENSG00000255966, ENSG00000255968, ENSG00000255992, ENSG00000256007, ENSG00000256028, ENSG00000256030, ENSG00000256073, ENSG00000256077, ENSG00000256081, ENSG00000256083, ENSG00000256100, ENSG00000256128, ENSG00000256164, ENSG00000256167, ENSG00000256171, ENSG00000256196, ENSG00000256206, ENSG00000256248, ENSG00000256263, ENSG00000256292, ENSG00000256371, ENSG00000256377,
ENSG00000256407, ENSG00000256420, ENSG00000256464, ENSG00000256494, ENSG00000256500, ENSG00000256514, ENSG00000256552, ENSG00000256557, ENSG00000256566, ENSG00000256589, ENSG00000256591, ENSG00000256594, ENSG00000256632, ENSG00000256646, ENSG00000256708, ENSG00000256717, ENSG00000256720, ENSG00000256721, ENSG00000256725, ENSG00000256742, ENSG00000256748, ENSG00000256825, ENSG00000256837, ENSG00000256843, ENSG00000256861,
ENSG00000256925, ENSG00000256927, ENSG00000256950, ENSG00000256951, ENSG00000256953, ENSG00000256966, ENSG00000256969, ENSG00000257052, ENSG00000257097, ENSG00000257126, ENSG00000257129, ENSG00000257135, ENSG00000257137, ENSG00000257139, ENSG00000257155, ENSG00000257159, ENSG00000257191, ENSG00000257221, ENSG00000257252, ENSG00000257275, ENSG00000257303, ENSG00000257319, ENSG00000257327, ENSG00000257332, ENSG00000257355,
ENSG00000257359, ENSG00000257379, ENSG00000257433, ENSG00000257488, ENSG00000257489, ENSG00000257497, ENSG00000257531, ENSG00000257545, ENSG00000257570, ENSG00000257622, ENSG00000257643, ENSG00000257681, ENSG00000257683, ENSG00000257767, ENSG00000257800, ENSG00000257818, ENSG00000257820, ENSG00000257830, ENSG00000257839, ENSG00000257865, ENSG00000257900, ENSG00000257920, ENSG00000257921, ENSG00000257935, ENSG00000257941,
ENSG00000257953, ENSG00000257989, ENSG00000258017, ENSG00000258044, ENSG00000258048, ENSG00000258071, ENSG00000258072, ENSG00000258074, ENSG00000258082, ENSG00000258086, ENSG00000258101, ENSG00000258120, ENSG00000258184, ENSG00000258186, ENSG00000258197, ENSG00000258215, ENSG00000258230, ENSG00000258253, ENSG00000258256, ENSG00000258288, ENSG00000258290, ENSG00000258311, ENSG00000258325, ENSG00000258376, ENSG00000258384,
ENSG00000258404, ENSG00000258411, ENSG00000258417, ENSG00000258425, ENSG00000258427, ENSG00000258440, ENSG00000258446, ENSG00000258457, ENSG00000258476, ENSG00000258503, ENSG00000258527, ENSG00000258529, ENSG00000258539, ENSG00000258540, ENSG00000258556, ENSG00000258568, ENSG00000258569, ENSG00000258570, ENSG00000258571, ENSG00000258595, ENSG00000258611, ENSG00000258623, ENSG00000258633, ENSG00000258647, ENSG00000258650,
ENSG00000258653, ENSG00000258655, ENSG00000258657, ENSG00000258658, ENSG00000258665, ENSG00000258666, ENSG00000258674, ENSG00000258675, ENSG00000258677, ENSG00000258685, ENSG00000258691, ENSG00000258704, ENSG00000258728, ENSG00000258741, ENSG00000258748, ENSG00000258752, ENSG00000258754, ENSG00000258764, ENSG00000258773, ENSG00000258777, ENSG00000258790, ENSG00000258793, ENSG00000258816, ENSG00000258829, ENSG00000258830,
ENSG00000258881, ENSG00000258895, ENSG00000258924, ENSG00000258925, ENSG00000258934, ENSG00000258941, ENSG00000258957, ENSG00000258963, ENSG00000258964, ENSG00000258981, ENSG00000258982, ENSG00000258989, ENSG00000258998, ENSG00000258999, ENSG00000259023, ENSG00000259053, ENSG00000259054, ENSG00000259059, ENSG00000259060, ENSG00000259066, ENSG00000259080, ENSG00000259088, ENSG00000259115, ENSG00000259117, ENSG00000259132,
ENSG00000259155, ENSG00000259164, ENSG00000259171, ENSG00000259228, ENSG00000259239, ENSG00000259242, ENSG00000259251, ENSG00000259269, ENSG00000259270, ENSG00000259275, ENSG00000259280, ENSG00000259285, ENSG00000259286, ENSG00000259315, ENSG00000259316, ENSG00000259319, ENSG00000259320, ENSG00000259347, ENSG00000259348, ENSG00000259349, ENSG00000259350, ENSG00000259353, ENSG00000259354, ENSG00000259356, ENSG00000259367,
ENSG00000259370, ENSG00000259372, ENSG00000259375, ENSG00000259380, ENSG00000259404, ENSG00000259409, ENSG00000259424, ENSG00000259459, ENSG00000259467, ENSG00000259475, ENSG00000259493, ENSG00000259498, ENSG00000259512, ENSG00000259522, ENSG00000259531, ENSG00000259532, ENSG00000259544, ENSG00000259550, ENSG00000259570, ENSG00000259577, ENSG00000259579, ENSG00000259580, ENSG00000259592, ENSG00000259595, ENSG00000259609,
ENSG00000259615, ENSG00000259630, ENSG00000259641, ENSG00000259655, ENSG00000259664, ENSG00000259669, ENSG00000259675, ENSG00000259676, ENSG00000259677, ENSG00000259685, ENSG00000259686, ENSG00000259687, ENSG00000259700, ENSG00000259702, ENSG00000259712, ENSG00000259717, ENSG00000259723, ENSG00000259738, ENSG00000259746, ENSG00000259750, ENSG00000259753, ENSG00000259784, ENSG00000259786, ENSG00000259788, ENSG00000259826,
ENSG00000259827, ENSG00000259843, ENSG00000259863, ENSG00000259864, ENSG00000259867, ENSG00000259897, ENSG00000259905, ENSG00000259917, ENSG00000259929, ENSG00000259943, ENSG00000259953, ENSG00000259984, ENSG00000260000, ENSG00000260018, ENSG00000260057, ENSG00000260081, ENSG00000260093, ENSG00000260101, ENSG00000260148, ENSG00000260156, ENSG00000260159, ENSG00000260170, ENSG00000260173, ENSG00000260213, ENSG00000260219,
ENSG00000260233, ENSG00000260239, ENSG00000260249, ENSG00000260255, ENSG00000260274, ENSG00000260281, ENSG00000260282, ENSG00000260285, ENSG00000260342, ENSG00000260350, ENSG00000260352, ENSG00000260371, ENSG00000260403, ENSG00000260404, ENSG00000260411, ENSG00000260420, ENSG00000260430, ENSG00000260441, ENSG00000260443, ENSG00000260455, ENSG00000260475, ENSG00000260493, ENSG00000260498, ENSG00000260519, ENSG00000260521,
ENSG00000260526, ENSG00000260537, ENSG00000260549, ENSG00000260565, ENSG00000260572, ENSG00000260608, ENSG00000260622, ENSG00000260641, ENSG00000260650, ENSG00000260657, ENSG00000260658, ENSG00000260669, ENSG00000260678, ENSG00000260714, ENSG00000260729, ENSG00000260735, ENSG00000260742, ENSG00000260774, ENSG00000260778, ENSG00000260795, ENSG00000260806, ENSG00000260828, ENSG00000260860, ENSG00000260870, ENSG00000260874,
ENSG00000260905, ENSG00000260910, ENSG00000260924, ENSG00000260927, ENSG00000260944, ENSG00000260971, ENSG00000260992, ENSG00000261002, ENSG00000261029, ENSG00000261067, ENSG00000261071, ENSG00000261080, ENSG00000261094, ENSG00000261130, ENSG00000261147, ENSG00000261202, ENSG00000261215, ENSG00000261220, ENSG00000261226, ENSG00000261227, ENSG00000261239, ENSG00000261242, ENSG00000261303, ENSG00000261315, ENSG00000261348,
ENSG00000261420, ENSG00000261423, ENSG00000261427, ENSG00000261431, ENSG00000261437, ENSG00000261459, ENSG00000261485, ENSG00000261487, ENSG00000261514, ENSG00000261553, ENSG00000261574, ENSG00000261575, ENSG00000261595, ENSG00000261606, ENSG00000261702, ENSG00000261717, ENSG00000261725, ENSG00000261793, ENSG00000261831, ENSG00000261832, ENSG00000261882, ENSG00000261884, ENSG00000261886, ENSG00000262001, ENSG00000262097,
ENSG00000262099, ENSG00000262294, ENSG00000262302, ENSG00000262304, ENSG00000262408, ENSG00000262481, ENSG00000262560, ENSG00000262583, ENSG00000262587, ENSG00000262633, ENSG00000262660, ENSG00000262670, ENSG00000262691, ENSG00000262703, ENSG00000262728, ENSG00000262831, ENSG00000262879, ENSG00000263017, ENSG00000263020, ENSG00000263063, ENSG00000263096, ENSG00000263125, ENSG00000263126, ENSG00000263212, ENSG00000263252,
ENSG00000263293, ENSG00000263307, ENSG00000263312, ENSG00000263326, ENSG00000263370, ENSG00000263396, ENSG00000263435, ENSG00000263505, ENSG00000263627, ENSG00000263682, ENSG00000263709, ENSG00000263781, ENSG00000263787, ENSG00000263809, ENSG00000263873, ENSG00000263884, ENSG00000263917, ENSG00000263934, ENSG00000264000, ENSG00000264031, ENSG00000264057, ENSG00000264070, ENSG00000264116, ENSG00000264148, ENSG00000264150,
ENSG00000264186, ENSG00000264187, ENSG00000264193, ENSG00000264281, ENSG00000264300, ENSG00000264345, ENSG00000264443, ENSG00000264458, ENSG00000264488, ENSG00000264538, ENSG00000264545, ENSG00000264575, ENSG00000264630, ENSG00000264668, ENSG00000264697, ENSG00000264772, ENSG00000264834, ENSG00000264860, ENSG00000264874, ENSG00000264907, ENSG00000264914, ENSG00000264920, ENSG00000265008, ENSG00000265028, ENSG00000265257,
ENSG00000265313, ENSG00000265316, ENSG00000265342, ENSG00000265401, ENSG00000265451, ENSG00000265469, ENSG00000265690, ENSG00000265799, ENSG00000265818, ENSG00000266003, ENSG00000266009, ENSG00000266013, ENSG00000266036, ENSG00000266120, ENSG00000266149, ENSG00000266202, ENSG00000266256, ENSG00000266283, ENSG00000266302, ENSG00000266397, ENSG00000266441, ENSG00000266486, ENSG00000266575, ENSG00000266673, ENSG00000266718,
ENSG00000266794, ENSG00000266824, ENSG00000266844, ENSG00000266865, ENSG00000266885, ENSG00000266904, ENSG00000266910, ENSG00000266913, ENSG00000266929, ENSG00000266933, ENSG00000266950, ENSG00000266969, ENSG00000267001, ENSG00000267002, ENSG00000267019, ENSG00000267022, ENSG00000267036, ENSG00000267047, ENSG00000267059, ENSG00000267101, ENSG00000267110, ENSG00000267120, ENSG00000267140, ENSG00000267144, ENSG00000267147,
ENSG00000267165, ENSG00000267173, ENSG00000267174, ENSG00000267179, ENSG00000267188, ENSG00000267191, ENSG00000267203, ENSG00000267228, ENSG00000267245, ENSG00000267261, ENSG00000267265, ENSG00000267268, ENSG00000267278, ENSG00000267280, ENSG00000267282, ENSG00000267287, ENSG00000267299, ENSG00000267303, ENSG00000267312, ENSG00000267314, ENSG00000267321, ENSG00000267322, ENSG00000267325, ENSG00000267334, ENSG00000267335,
ENSG00000267340, ENSG00000267348, ENSG00000267360, ENSG00000267375, ENSG00000267383, ENSG00000267395, ENSG00000267396, ENSG00000267402, ENSG00000267416, ENSG00000267422, ENSG00000267436, ENSG00000267452, ENSG00000267456, ENSG00000267475, ENSG00000267477, ENSG00000267519, ENSG00000267530, ENSG00000267532, ENSG00000267533, ENSG00000267550, ENSG00000267552, ENSG00000267581, ENSG00000267583, ENSG00000267594, ENSG00000267598,
ENSG00000267629, ENSG00000267640, ENSG00000267642, ENSG00000267648, ENSG00000267653, ENSG00000267654, ENSG00000267656, ENSG00000267662, ENSG00000267676, ENSG00000267678, ENSG00000267692, ENSG00000267699, ENSG00000267725, ENSG00000267737, ENSG00000267740, ENSG00000267741, ENSG00000267748, ENSG00000267750, ENSG00000267751, ENSG00000267764, ENSG00000267778, ENSG00000267786, ENSG00000267794, ENSG00000267827, ENSG00000267852,
ENSG00000267858, ENSG00000267905, ENSG00000267986, ENSG00000268061, ENSG00000268083, ENSG00000268107, ENSG00000268133, ENSG00000268149, ENSG00000268163, ENSG00000268173, ENSG00000268186, ENSG00000268230, ENSG00000268266, ENSG00000268279, ENSG00000268282, ENSG00000268293, ENSG00000268364, ENSG00000268400, ENSG00000268407, ENSG00000268510, ENSG00000268541, ENSG00000268564, ENSG00000268643, ENSG00000268723, ENSG00000268729,
ENSG00000268744, ENSG00000268750, ENSG00000268784, ENSG00000268790, ENSG00000268858, ENSG00000268869, ENSG00000268870, ENSG00000268889, ENSG00000268975, ENSG00000268997, ENSG00000269014, ENSG00000269019, ENSG00000269026, ENSG00000269038, ENSG00000269054, ENSG00000269095, ENSG00000269107, ENSG00000269110, ENSG00000269119, ENSG00000269139, ENSG00000269172, ENSG00000269303, ENSG00000269307, ENSG00000269352, ENSG00000269388,
ENSG00000269403, ENSG00000269469, ENSG00000269473, ENSG00000269476, ENSG00000269514, ENSG00000269516, ENSG00000269533, ENSG00000269547, ENSG00000269552, ENSG00000269590, ENSG00000269646, ENSG00000269667, ENSG00000269680, ENSG00000269711, ENSG00000269721, ENSG00000269749, ENSG00000269755, ENSG00000269786, ENSG00000269811, ENSG00000269837, ENSG00000269859, ENSG00000269921, ENSG00000269939, ENSG00000269961, ENSG00000269968,
ENSG00000270008, ENSG00000270024, ENSG00000270067, ENSG00000270069, ENSG00000270084, ENSG00000270132, ENSG00000270136, ENSG00000270149, ENSG00000270160, ENSG00000270177, ENSG00000270192, ENSG00000270228, ENSG00000270248, ENSG00000270249, ENSG00000270252, ENSG00000270282, ENSG00000270299, ENSG00000270316, ENSG00000270330, ENSG00000270332, ENSG00000270343, ENSG00000270344, ENSG00000270371, ENSG00000270381, ENSG00000270393,
ENSG00000270405, ENSG00000270412, ENSG00000270419, ENSG00000270434, ENSG00000270435, ENSG00000270477, ENSG00000270484, ENSG00000270488, ENSG00000270504, ENSG00000270549, ENSG00000270562, ENSG00000270604, ENSG00000270607, ENSG00000270655, ENSG00000270665, ENSG00000270673, ENSG00000270689, ENSG00000270705, ENSG00000270761, ENSG00000270764, ENSG00000270775, ENSG00000270780, ENSG00000270790, ENSG00000270808, ENSG00000270811,
ENSG00000270812, ENSG00000270842, ENSG00000270849, ENSG00000270866, ENSG00000270876, ENSG00000270890, ENSG00000270897, ENSG00000270954, ENSG00000270969, ENSG00000270982, ENSG00000270986, ENSG00000270992, ENSG00000270993, ENSG00000271002, ENSG00000271022, ENSG00000271040, ENSG00000271086, ENSG00000271088, ENSG00000271099, ENSG00000271113, ENSG00000271114, ENSG00000271118, ENSG00000271119, ENSG00000271138, ENSG00000271150,
ENSG00000271159, ENSG00000271180, ENSG00000271187, ENSG00000271190, ENSG00000271192, ENSG00000271200, ENSG00000271222, ENSG00000271253, ENSG00000271269, ENSG00000271298, ENSG00000271307, ENSG00000271335, ENSG00000271361, ENSG00000271365, ENSG00000271377, ENSG00000271380, ENSG00000271414, ENSG00000271429, ENSG00000271430, ENSG00000271443, ENSG00000271474, ENSG00000271482, ENSG00000271509, ENSG00000271526, ENSG00000271538,
ENSG00000271573, ENSG00000271576, ENSG00000271609, ENSG00000271616, ENSG00000271618, ENSG00000271666, ENSG00000271680, ENSG00000271698, ENSG00000271727, ENSG00000271741, ENSG00000271784, ENSG00000271849, ENSG00000271853, ENSG00000271855, ENSG00000271857, ENSG00000271880, ENSG00000271888, ENSG00000271918, ENSG00000271938, ENSG00000271949, ENSG00000271977, ENSG00000271985, ENSG00000271991, ENSG00000272057, ENSG00000272081,
ENSG00000272086, ENSG00000272104, ENSG00000272139, ENSG00000272145, ENSG00000272146, ENSG00000272154, ENSG00000272162, ENSG00000272170, ENSG00000272172, ENSG00000272192, ENSG00000272195, ENSG00000272205, ENSG00000272250, ENSG00000272259, ENSG00000272269, ENSG00000272273, ENSG00000272277, ENSG00000272282, ENSG00000272297, ENSG00000272367, ENSG00000272381, ENSG00000272384, ENSG00000272410, ENSG00000272459, ENSG00000272476,
ENSG00000272502, ENSG00000272523, ENSG00000272524, ENSG00000272525, ENSG00000272556, ENSG00000272562, ENSG00000272639, ENSG00000272645, ENSG00000272647, ENSG00000272657, ENSG00000272662, ENSG00000272663, ENSG00000272677, ENSG00000272679, ENSG00000272692, ENSG00000272693, ENSG00000272694, ENSG00000272710, ENSG00000272714, ENSG00000272721, ENSG00000272734, ENSG00000272741, ENSG00000272752, ENSG00000272762, ENSG00000272772,
ENSG00000272815, ENSG00000272822, ENSG00000272834, ENSG00000272853, ENSG00000272869, ENSG00000272888, ENSG00000272894, ENSG00000272896, ENSG00000272916, ENSG00000272921, ENSG00000272931, ENSG00000272933, ENSG00000272967, ENSG00000272969, ENSG00000272980, ENSG00000272989, ENSG00000272994, ENSG00000273004, ENSG00000273015, ENSG00000273025, ENSG00000273049, ENSG00000273066, ENSG00000273084, ENSG00000273106, ENSG00000273129,
ENSG00000273154, ENSG00000273155, ENSG00000273167, ENSG00000273179, ENSG00000273184, ENSG00000273189, ENSG00000273217, ENSG00000273249, ENSG00000273252, ENSG00000273269, ENSG00000273270, ENSG00000273291, ENSG00000273297, ENSG00000273299, ENSG00000273331, ENSG00000273340, ENSG00000273341, ENSG00000273345, ENSG00000273389, ENSG00000273407, ENSG00000273432, ENSG00000273433, ENSG00000273472, ENSG00000273512, ENSG00000273536,
ENSG00000273537, ENSG00000273571, ENSG00000273596, ENSG00000273618, ENSG00000273654, ENSG00000273674, ENSG00000273721, ENSG00000273724, ENSG00000273734, ENSG00000273750, ENSG00000273784, ENSG00000273812, ENSG00000273904, ENSG00000273908, ENSG00000273961, ENSG00000273998, ENSG00000274004, ENSG00000274086, ENSG00000274121, ENSG00000274154, ENSG00000274173, ENSG00000274225, ENSG00000274235, ENSG00000274259, ENSG00000274269,
ENSG00000274317, ENSG00000274322, ENSG00000274328, ENSG00000274342, ENSG00000274396, ENSG00000274397, ENSG00000274414, ENSG00000274430, ENSG00000274446, ENSG00000274468, ENSG00000274500, ENSG00000274520, ENSG00000274547, ENSG00000274562, ENSG00000274601, ENSG00000274605, ENSG00000274664, ENSG00000274721, ENSG00000274760, ENSG00000274775, ENSG00000274777, ENSG00000274798, ENSG00000274827, ENSG00000274832, ENSG00000274864,
ENSG00000274874, ENSG00000274884, ENSG00000274915, ENSG00000274922, ENSG00000274934, ENSG00000275078, ENSG00000275103, ENSG00000275121, ENSG00000275161, ENSG00000275198, ENSG00000275294, ENSG00000275361, ENSG00000275372, ENSG00000275386, ENSG00000275387, ENSG00000275437, ENSG00000275461, ENSG00000275468, ENSG00000275547, ENSG00000275559, ENSG00000275630, ENSG00000275645, ENSG00000275646, ENSG00000275666, ENSG00000275674,
ENSG00000275784, ENSG00000275811, ENSG00000275827, ENSG00000275945, ENSG00000276057, ENSG00000276087, ENSG00000276089, ENSG00000276105, ENSG00000276109, ENSG00000276116, ENSG00000276140, ENSG00000276141, ENSG00000276179, ENSG00000276206, ENSG00000276229, ENSG00000276362, ENSG00000276385, ENSG00000276494, ENSG00000276496, ENSG00000276528, ENSG00000276586, ENSG00000276609, ENSG00000276664, ENSG00000276670, ENSG00000276680
